# Immune cell, Intestine

Organism: Homo sapiens
Source: CellMarker 2.0
Tissue: Intestine
Condition: normal

Marker genes (1):
- PTPRC (protein tyrosine phosphatase receptor type C): reported as CD45; experiment (PMID 34412704, 34566985)

Cell Ontology: CL:0000738
Papers: Experimental colitis promotes sustained, sex-dependent, T-cell-associated neuroinflammation and parkinsonian neuropathology. Acta neuropathologica communications 2021 (PMID 34412704) | Optimal Isolation Protocols for Examining and Interrogating Mononuclear Phagocytes From Human Intestinal Tissue. Frontiers in immunology 2021 (PMID 34566985)
